Disease: autosomal recessive intellectual developmental disorder 82
Species: Rattus norvegicus
Database: Rat Genome Database disease ontology annotations
Description: An autosomal recessive intellectual developmental disorder characterized by global developmental delay with motor and speech delay, variably impaired intellectual development, and behavioral abnormalities has material basis in homozygous mutation in the NSUN6 gene on chromosome 10p12.
Identifier: DOID:0060947
Parent terms: is a autosomal recessive intellectual developmental disorder
Evidence codes: ISO sequence orthology

Genes annotated directly (1):
- Nsun6 (NOP2/Sun RNA methyltransferase 6): ISO from OMIM; ISO from ClinVar PMID:25741868
